Organism: Caenorhabditis elegans
Source: TFLink, small- and large-scale evidence

Targets (27):
- aex-5 (Endoprotease aex-5)
- ari-1.4 (Ariadne domain-containing protein;RBR-type E3 ubiquitin transferase)
- atgp-2 (Glycosyl hydrolase family 13 catalytic domain-containing protein)
- cdf-2 (Cation efflux protein cytoplasmic domain-containing protein)
- col-63 (Nematode cuticle collagen N-terminal domain-containing protein)
- cpz-1 (Cathepsin Z-1)
- cyp-13A2 (Putative cytochrome P450 CYP13A2)
- egg-5 (Inactive protein-tyrosine phosphatase egg-5)
- egrh-2 (C2H2-type domain-containing protein)
- eif-2Bgamma (Translation initiation factor eIF2B subunit gamma)
- gpa-1 (Guanine nucleotide-binding protein alpha-1 subunit)
- gpd-3 (Glyceraldehyde-3-phosphate dehydrogenase 3)
- his-2 (Histone H3)
- hmg-6 (HMG box domain-containing protein)
- hsp-16.2 (Heat shock protein hsp-16.2;SHSP domain-containing protein)
- hsp-16.41 (Heat shock protein Hsp-16.41)
- lep-2 (E3 ubiquitin-protein ligase makorin)
- myo-2 (Myosin-2)
- ntl-11 (CCR4-NOT transcription complex subunit 11;uncharacterized protein)
- pck-2 (Phosphoenolpyruvate carboxykinase)
- pcrg-1 (Parkin coregulated gene protein homolog)
- snr-4 (putative small nuclear ribonucleoprotein Sm D2)
- spr-2 (Suppressor of presenilin-2)
- syp-3 (Synaptonemal complex protein 3)
- thoc-7 (THO complex subunit 7 homolog)
- tim-1 (Protein timeless homolog)
- vamp-8 (V-SNARE coiled-coil homology domain-containing protein)

Transcription factor: tofu-5 (Twenty One u-rna (21U-RNA) biogenesis Fouled Up)
